Panel: Aortopathy_Connective Tissue Disorders
Species: Homo sapiens
Database: PanelApp Australia gene panels (green: diagnostic grade; amber: borderline; red: low evidence)
Description: This panel was developed and is maintained by VCGS and is a consensus panel used by RMH. It contains genes that cause isolated thoracic aortic aneurysm; connective tissue disorders, including Ehlers Danlos syndromes and cutis laxa; and other syndromic/multi-system disorders where connective tissue involvement is prominent. This panel incorporates assessments from the ClinGen Familial Thoracic Aortic Aneurysm and Dissection Gene Curation Expert Panel (PMID: 30071989) and the The 2017 international classification of the Ehlers-Danlos syndromes (PMID: 28306229). The panel has been compared against the Genomics England PanelApp 'Thoracic Aortic Aneurysm and Dissection' and 'Ehlers Danlos syndrome' panels, and all discrepant gene classifications have been resolved with reciprocal feedback provided to Genomics England. Further comparison and consolidation undertaken against the Genomics England/GMS 'Thoracic aortic aneurysm and dissection' panel V4.0 in July 2025.
Parent terms: is a Cardiovascular disorders

Genes on the panel (102):
- B3GAT3 (beta-1,3-glucuronyltransferase 3): green, (biallelic; Multiple joint dislocations, short stature, craniofacial dysmorphism, and congenital heart defects, 245600; Larsen alike phenotype  (skd incl))
- ATP6V1A (ATPase H+ transporting V1 subunit A): green, (biallelic; Cutis laxa, autosomal recessive, type IID (MIM# 617403))
- PRKG1 (protein kinase cGMP-dependent 1): green, (monoallelic; Aortic aneurysm, familial thoracic 8, MIM#615436) PMID:30071989 PMID:23910461
- LOX (lysyl oxidase): green, (monoallelic; Aortic aneurysm, familial thoracic 10, MIM#617168) PMID:30071989 PMID:26838787
- ABCC6 (ATP binding cassette subfamily C member 6): amber, (biallelic; Pseudoxanthoma elasticum (MIM# 264800)) PMID:11536079
- JAG1 (jagged canonical Notch ligand 1): amber, (monoallelic; thoracic aortic aneurysm MONDO:0005396) PMID:35819173 PMID:30071989
- MAT2A (methionine adenosyltransferase 2A): amber, (monoallelic; Thoracic aortic aneurysm) PMID:30071989 PMID:25557781
- ADAMTS10 (ADAM metallopeptidase with thrombospondin type 1 motif 10): green, (biallelic; Weill-Marchesani syndrome 1, recessive MIM#277600) PMID:15368195 PMID:20301293
- SECISBP2 (SECIS binding protein 2): green, (biallelic; Thyroid hormone metabolism, abnormal, 1	MIM#609698; Selenoprotein deficiency) PMID:38042913
- COL5A2 (collagen type V alpha 2 chain): green, (monoallelic; Ehlers-Danlos syndrome, classic type, 2, MIM#130010) PMID:20847697 PMID:22696272
- ATP6V1E1 (ATPase H+ transporting V1 subunit E1): green, (biallelic; Cutis laxa, autosomal recessive, type IIC MIM#617402) PMID:28065471 PMID:27023906
- PI4K2A (phosphatidylinositol 4-kinase type 2 alpha): red, (biallelic; Cutis laxa, intellectual disability, movement disorder) PMID:32418222
- COL1A1 (collagen type I alpha 1 chain): green, (monoallelic; Ehlers-Danlos syndrome, arthrochalasia type, 1, MIM#	130060) PMID:30071989 PMID:28981071
- LTBP3 (latent transforming growth factor beta binding protein 3): green, (both monoallelic and biallelic; Thoracic aortic aneurysms and dissections) PMID:29625025 PMID:34150014
- SMAD2 (SMAD family member 2): green, (monoallelic; Loeys-Dietz syndrome 6, MIM# 619656) PMID:29967133
- SLC2A10 (solute carrier family 2 member 10): green, (biallelic; Arterial tortuosity syndrome MIM#208050) PMID:30071989 PMID:16550171
- ADAMTS2 (ADAM metallopeptidase with thrombospondin type 1 motif 2): green, (biallelic; Ehlers-Danlos syndrome, dermatosparaxis type (MIM# 225410)) PMID:26765342
- CDKL1 (cyclin dependent kinase like 1): amber, (monoallelic; Connective tissue disorder, MONDO:0003900, CDKL1-related) PMID:41056017
- PLOD3 (procollagen-lysine,2-oxoglutarate 5-dioxygenase 3): green, (biallelic; Lysyl hydroxylase 3 deficiency, MIM#612394) PMID:18834968 PMID:31129566
- EMILIN1 (elastin microfibril interfacer 1): green, (both monoallelic and biallelic; Neuronopathy, distal hereditary motor, type X, MIM# 620080; Arterial tortuosity-bone fragility syndrome, MIM#	620908) PMID:31978608
- ALDH18A1 (aldehyde dehydrogenase 18 family member A1): green, (both monoallelic and biallelic (but biallelic mutations cause a more severe disease form); Cutis laxa, autosomal dominant 3 (MIM# 616603); Cutis laxa, autosomal recessive, type IIIA (MIM# 219150)) PMID:26320891
- ATP7A (ATPase copper transporting alpha): green, (x-linked; Occipital horn syndrome, MIM#304150; Menkes disease, MIM#309400)
- IPO8 (importin 8): green, (biallelic; Vascular aneurysm, immune dysregulation, skeletal anomalies, and skin and joint laxity, MIM#	619472; Loeys-Dietz syndrome-like) PMID:34010604
- FBLN5 (fibulin 5): green, (biallelic; Cutis laxa, autosomal recessive, type IA, MIM#	219100) PMID:3232707 PMID:22829427
- COL6A3 (collagen type VI alpha 3 chain): amber, (both monoallelic and biallelic (but biallelic mutations cause a more severe disease form); Bethlem myopathy 1 MIM #158810; Ullrich congenital muscular dystrophy 1 MIM #254090)
- PDGFRB (platelet derived growth factor receptor beta): green, (monoallelic; Kosaki overgrowth syndrome, MIM# 616592) PMID:32291752
- KLK15 (kallikrein related peptidase 15): red, (monoallelic; hypermobile Ehlers-Danlos syndrome MONDO:0007523) PMID:40949095
- TES (testin LIM domain protein): red, (monoallelic; Thoracic aortic aneurysm, MONDO:0005396,TES-related) PMID:33092471
- PLOD1 (procollagen-lysine,2-oxoglutarate 5-dioxygenase 1): green, (biallelic; Ehlers-Danlos syndrome, kyphoscoliotic type, MIM# 225400) PMID:28306225 PMID:28306229
- NPR3 (natriuretic peptide receptor 3): green, (biallelic; Boudin-Mortier syndrome, MONDO:0859194) PMID:40171685 PMID:35233476
- MYLK (myosin light chain kinase): green, (monoallelic; Aortic aneurysm, familial thoracic 7, MIM#613780) PMID:30071989 PMID:27586135
- B3GALT6 (beta-1,3-galactosyltransferase 6): green, (biallelic; Ehlers Danlos syndrome, progeroid type, 2, 615349; Spondylodysplastic EDS) PMID:29931299 PMID:28306229
- ADAMTS17 (ADAM metallopeptidase with thrombospondin type 1 motif 17): green, (biallelic; Weill-Marchesani 4 syndrome, recessive MIM#613195) PMID:19836009 PMID:20301293
- COL3A1 (collagen type III alpha 1 chain): green, (both monoallelic and biallelic; Ehlers-Danlos syndrome, vascular type, MIM#	130050; Polymicrogyria with or without vascular-type EDS, MIM#	618343) PMID:30071989 PMID:25758994
- COL5A1 (collagen type V alpha 1 chain): green, (monoallelic; Ehlers-Danlos syndrome, classic type, 1, MIM#	130000; Fibromuscular dysplasia, multifocal, MIM# 619329) PMID:30071989 PMID:32938213
- PRDM5 (PR/SET domain 5): green, (biallelic; Brittle cornea syndrome 2, MIM#614170) PMID:28306229 PMID:21664999
- P4HA1 (prolyl 4-hydroxylase subunit alpha 1): red, (biallelic; Joint hypermobility; Contractures) PMID:28419360
- FKBP14 (FKBP prolyl isomerase 14): green, (biallelic; Ehlers-Danlos syndrome, kyphoscoliotic type, 2 MIM#614557) PMID:22265013 PMID:28306229
- FBN1 (fibrillin 1): green, (monoallelic; Marfan syndrome (154700); MASS syndrome (604308)) PMID:29357934
- FBN2 (fibrillin 2): green, (monoallelic; Contractural arachnodactyly, congenital, MIM# 121050) PMID:33571691
- ZNF469 (zinc finger protein 469): green, (biallelic; Brittle cornea syndrome 1,MIM# 229200) PMID:28306229 PMID:28306225
- TGFBR2 (transforming growth factor beta receptor 2): green, (monoallelic; Loeys-Dietz syndrome 2, MIM#	610168) PMID:30071989 PMID:27879313
- BGN (biglycan): green, (x-linked; Meester-Loeys syndrome, MIM#	300989) PMID:30071989 PMID:27632686
- FLNA (filamin A): green, (x-linked; Heterotopia, periventricular, 1 MIM# 300049; Cardiac valvular dysplasia, X-linked MIM# 314400.) PMID:30071989 PMID:29334594
- DLG4 (discs large MAGUK scaffold protein 4): green, (monoallelic; Intellectual developmental disorder 62, MIM#618793; Marfanoid features) PMID:33597769 PMID:29460436
- COL12A1 (collagen type XII alpha 1 chain): green, (both monoallelic and biallelic; Myopathic EDS; Bethlem myopathy 2 MIM#616471) PMID:28306229 PMID:31273343
- PIEZO2 (piezo type mechanosensitive ion channel component 2): amber, (biallelic; Marden-Walker syndrome (MIM#248700); Arthrogryposis, distal, type 3 (MIM#114300)) PMID:24726473
- HEY2 (hes related family bHLH transcription factor with YRPW motif 2): red, (both monoallelic and biallelic (but biallelic mutations cause a more severe disease form); congenital heart defects and thoracic aortic aneurysms)
- FOXE3 (forkhead box E3): amber, (monoallelic; {Aortic aneurysm, familial thoracic 11, susceptibility to}, MIM#	617349) PMID:30071989 PMID:26854927
- SMAD4 (SMAD family member 4): green, (monoallelic; Juvenile polyposis/hereditary hemorrhagic telangiectasia syndrome, MIM#	175050; Thoracic aortic aneurysm) PMID:30809044
- ATP6V0A2 (ATPase H+ transporting V0 subunit a2): green, (biallelic; Cutis laxa, autosomal recessive, type IIA (MIM# 219200), Wrinkly skin syndrome (MIM# 278250))
- EFEMP1 (EGF-like fibulin extracellular matrix protein 1): green, (biallelic; Cutis laxa, autosomal recessive, type ID, MIM# 620780) PMID:32006683 PMID:31792352
- TLN1 (talin 1): amber, (monoallelic; idiopathic spontaneous coronary artery dissection MONDO:0007385) PMID:30888838 PMID:39163585
- COL1A2 (collagen type I alpha 2 chain): green, (both monoallelic and biallelic; Ehlers-Danlos syndrome, arthrochalasia type, 2 MIM#617821; Ehlers-Danlos syndrome, cardiac valvular type MIM#225320) PMID:28306229 PMID:32091183
- PYCR1 (pyrroline-5-carboxylate reductase 1): green, (biallelic; Cutis laxa, autosomal recessive, type IIB, MIM#	612940; Cutis laxa, autosomal recessive, type IIIB, MIM#	614438) PMID:4076251
- SLC39A13 (solute carrier family 39 member 13): green, (biallelic; Ehlers-Danlos syndrome, spondylodysplastic type, MIM# 612350) PMID:18985159 PMID:18513683
- TGFBR1 (transforming growth factor beta receptor 1): green, (monoallelic; Loeys-Dietz syndrome 1, MIM#	609192) PMID:30071989 PMID:27879313
- ADAMTSL2 (ADAMTS like 2): amber, (monoallelic; Dermatosparaxic Ehlers Danlos syndrome) PMID:33369194 PMID:26879370
- COL6A1 (collagen type VI alpha 1 chain): amber, (both monoallelic and biallelic (but biallelic mutations cause a more severe disease form); Bethlem myopathy 1 MIM #158810; Ullrich congenital muscular dystrophy 1 MIM #254090)
- RIN2 (Ras and Rab interactor 2): green, (biallelic; Macrocephaly, alopecia, cutis laxa, and scoliosis (MIM# 613075)) PMID:19631308 PMID:20424861
- ABL1 (ABL proto-oncogene 1, non-receptor tyrosine kinase): green, (monoallelic; Congenital heart defects and skeletal malformations syndrome (MIM# 617602)) PMID:30071989 PMID:28288113
- COL2A1 (collagen type II alpha 1 chain): green, (monoallelic; Stickler syndrome, type I MIM#108300) PMID:1677770 PMID:20301479
- LTBP4 (latent transforming growth factor beta binding protein 4): green, (biallelic; Cutis laxa, autosomal recessive, type IC (MIM# 	613177))
- KCNMA1 (potassium calcium-activated channel subfamily M alpha 1): green, (monoallelic; Liang-Wang syndrome, MIM#	618729) PMID:31152168
- ARIH1 (ariadne RBR E3 ubiquitin protein ligase 1): green, (monoallelic; Thoracic aortic aneurysm, MONDO:0005396, ARIH1-related) PMID:29689197 PMID:32102558
- LTBP1 (latent transforming growth factor beta binding protein 1): green, (biallelic; Cutis laxa, autosomal recessive, type IIE MIM#619451) PMID:33991472
- TNXB (tenascin XB): green, (biallelic; Ehlers-Danlos syndrome, classic-like, 1 MIM# 606408) PMID:28306229 PMID:28306225
- PCGF2 (polycomb group ring finger 2): green, (monoallelic; Turnpenny-Fry syndrome, MIM#618371) PMID:30343942
- B4GALT7 (beta-1,4-galactosyltransferase 7): green, (biallelic; Ehlers-Danlos syndrome with short stature and limb anomalies, 130070; Spondylodysplastic EDS) PMID:28306229 PMID:26940150
- GORAB (golgin, RAB6 interacting): amber, (biallelic; Geroderma osteodysplasticum MIM#231070) PMID:18997784 PMID:19681135
- MFAP5 (microfibril associated protein 5): amber, (monoallelic; Aortic aneurysm, familial thoracic MIM# 616166; MONDO:0014514) PMID:25434006 PMID:30763214
- CHST14 (carbohydrate sulfotransferase 14): green, (biallelic; Ehlers-Danlos syndrome, musculocontractural type 1 (MIM# 601776)) PMID:25703627
- TGFB2 (transforming growth factor beta 2): green, (monoallelic; Loeys-Dietz syndrome 4, MIM#	614816) PMID:30071989 PMID:22772371
- MYADML2 (myeloid associated differentiation marker like 2): red, (biallelic; MYADML2-related connective tissue disroder MONDO:0003900) PMID:32778762
- EFEMP2 (EGF-like fibulin extracellular matrix protein 2): green, (biallelic; Cutis laxa, autosomal recessive, type IB MIM# 614437) PMID:20389311 PMID:19664000
- ACTA2 (actin alpha 2, smooth muscle): green, (monoallelic; Aortic aneurysm, familial thoracic 6, MIM#	611788) PMID:30724374
- PMEPA1 (prostate transmembrane protein, androgen induced 1): green, (monoallelic; Hereditary disorder of connective tissue, MONDO:0023603, PMEPA1-related) PMID:36928819
- MYH11 (myosin heavy chain 11): green, (unknown; Aortic aneurysm, familial thoracic 4, MIM#160745) PMID:30071989 PMID:16444274
- SMAD6 (SMAD family member 6): amber, (monoallelic; Aortic valve disease 2 MIM# 614823) PMID:22275001 PMID:28659821
- MAPK8 (mitogen-activated protein kinase 8): amber, (monoallelic; Chronic mucocutaneous candidiasis; Connective tissue disorders) PMID:31784499
- ELN (elastin): green, (monoallelic; Cutis laxa 123700; Supravalvar aortic stenosis 185500) PMID:27866049 PMID:31560829
- CBS (cystathionine beta-synthase): green, (biallelic; Homocystinuria (MIM# 236200)) PMID:30071989 PMID:1301198
- SKI (SKI proto-oncogene): green, (monoallelic; Shprintzen-Goldberg syndrome, MIM#182212) PMID:30071989 PMID:23023332
- SMAD3 (SMAD family member 3): green, (monoallelic; Loeys-Dietz syndrome 3, MIM# 613795) PMID:21217753 PMID:30661052
- ASPH (aspartate beta-hydroxylase): green, (biallelic; Traboulsi syndrome, MIM #601552) PMID:35918038
- DSE (dermatan sulfate epimerase): green, (biallelic; Ehlers-Danlos syndrome, musculocontractural type 2 MIM#615539) PMID:28306229 PMID:23704329
- MED12 (mediator complex subunit 12): green, (x-linked; Lujan-Fryns syndrome, MIM#	309520; Ohdo syndrome, X-linked, MIM#	300895) PMID:30071989 PMID:19938245
- COL11A1 (collagen type XI alpha 1 chain): green, (monoallelic; Stickler syndrome, type II MIM#604841) PMID:8872475 PMID:20301479
- ADAMTS6 (ADAM metallopeptidase with thrombospondin type 1 motif 6): green, (monoallelic; Connective tissue disorder MONDO:0003900, ADAMTS6-related)
- C1S (complement C1s): green, (monoallelic; Ehlers-Danlos syndrome, periodontal type, 2	MIM#617174) PMID:30071989 PMID:27745832
- THBS2 (thrombospondin 2): amber, (monoallelic; Ehlers-Danlos syndrome, classic type, 3, MIM# 620865)
- GZF1 (GDNF inducible zinc finger protein 1): green, (biallelic; Joint laxity, short stature, and myopia, MIM# 617662; Larsen-like syndrome) PMID:28475863 PMID:33009817
- PTDSS1 (phosphatidylserine synthase 1): green, (monoallelic; Lenz-Majewski hyperostotic dwarfism MIM#151050) PMID:24241535 PMID:29341480
- TGFB3 (transforming growth factor beta 3): green, (monoallelic; Loeys-Dietz syndrome 5, MI#	615582) PMID:30071989 PMID:25835445
- THSD4 (thrombospondin type 1 domain containing 4): green, (monoallelic; Aortic aneurysm, familial thoracic 12, MIM# 619825)
- COL6A2 (collagen type VI alpha 2 chain): red, (both monoallelic and biallelic (but biallelic mutations cause a more severe disease form); Myopathic EDS; Bethlem myopathy 1 MIM #158810) PMID:24443028
- FLNB (filamin B): green, (both monoallelic and biallelic; Atelosteogenesis, type I 108720; Atelosteogenesis, type III 108721)
- ROBO4 (roundabout guidance receptor 4): amber, (monoallelic; Aortic valve disease 8, MIM# 618496; bicuspid aortic valve) PMID:30455415
- AEBP1 (AE binding protein 1): green, (biallelic; Ehlers-Danlos syndrome, classic-like, 2, MIM#	618000) PMID:29606302 PMID:30668708
- NOTCH1 (notch receptor 1): green, (monoallelic; Aortic valve disease MIM# 109730; Thoracic aortic aneurysm) PMID:16729972 PMID:26820064
- C1R (complement C1r): green, (monoallelic; Ehlers-Danlos syndrome, periodontal type, 1 (MIM# 130080)) PMID:30071989 PMID:27745832
- HCN4 (hyperpolarization activated cyclic nucleotide gated potassium channel 4): amber, (monoallelic; Sick sinus syndrome 2 with cardiac noncompaction and ascending aorta dilation) PMID:30071989 PMID:27173043
